Organism: Homo sapiens
Source: GeneSigDB
Tissue: Leukemia
Study organism: Human
Platform: affy_HuGeneFL
Source paper: PMID 12586635, Figure1ba1

Genes (10):
- PPP1R10 (protein phosphatase 1 regulatory subunit 10)
- REL (REL proto-oncogene, NF-kB subunit)
- CREM (cAMP responsive element modulator)
- SRSF5 (serine and arginine rich splicing factor 5)
- NR4A1 (nuclear receptor subfamily 4 group A member 1)
- KLF6 (KLF transcription factor 6)
- SERPINB9 (serpin family B member 9)
- MAT2A (methionine adenosyltransferase 2A)
- SLC7A5 (solute carrier family 7 member 5)
- APLP2 (amyloid beta precursor like protein 2)

Signature: Leukemia_Vallat03_13genes
Figure 1ba. Microarray data analysis showing relative up-regulated Gene expression levels of the B-CLL subset resistant to irradiation-induced apoptosis. (B) Comparisons between all resistant (R ) versus sensitive (S ) samples in 2 microarrays at 3 hours after irradiation only  expressing both p53wt (R 1/S 1  R 2/S 2)  and p53mt (Rm /S 1)  showed that 13 transcripts were up-regulated in all resistant B-CLL samples  regardless of p53 status.
